Organism: Homo sapiens
Source: Enrichr library Azimuth 2023
Set type: marker genes of a cell type
Resource: https://azimuth.hubmapconsortium.org/

Genes (9):
HLA-DPB1, IL2RG, HLA-DQA1, HLA-DQB1, FCER1A, HLA-DPA1, HLA-DRA, CD1E, PKIB

Set: Lung v1-L2-Myeloid Dendritic Type 2
